# proximal tubule development (GO:0072014)

Organism: Homo sapiens
Source: miEAA, GO Annotations indirect mature

microRNAs (1):
- hsa-miR-375-3p
